Rana boylii: curated Gene Ontology annotations
Source: UniProt-GOA
Evidence codes: EXP inferred from experiment

extracellular region (cellular component, GO:0005576)
- P84112 (Brevinin-1BYb): located in, EXP PMID:14531844
- P84115 (Ranatuerin-2BYb): located in, EXP PMID:14531844
- P84111 (Brevinin-1BYa): located in, EXP PMID:14531844
- P84114 (Ranatuerin-2BYa): located in, EXP PMID:14531844
- P84113 (Brevinin-1BYc): located in, EXP PMID:14531844
- P84116 (Temporin-1BYa): located in, EXP PMID:14531844
